GO term: histone H4 reader activity
Species: Saccharomyces cerevisiae S288C
Database: Gene Ontology annotations
Description: A histone reader that specifically binds either to an unmodified histone H4 or a form modified by a post-translational modification on a specific residue. The most common PTMs on histones are methylation, acetylation and phosphorylation.
Identifier: GO:0140008
Parent terms: is a histone reader activity
Child terms with annotated genes: histone H4K20me2 reader activity (1); histone H4K12ac reader activity (1); histone H4K16ac reader activity (1)
Aspect: molecular function
Evidence codes: IDA direct assay; IEA electronic annotation; IMP mutant phenotype

Genes annotated directly (4):
- RSC4 (Rsc4p): enables, IDA PMID:20126658
- SNF2 (SWI/SNF catalytic subunit SNF2): enables, IDA PMID:20126658; IEA
- BDF1 (chromatin-binding protein BDF1): enables, IDA PMID:12620224; IDA PMID:20126658; IDA (part of positive regulation of double-strand break repair via homologous recombination; occurs in chromatin; has input HHF1) PMID:34056863; IMP (part of positive regulation of double-strand break repair via homologous recombination; occurs in chromatin; has input HHF1) PMID:34056863
- STH1 (RSC chromatin remodeling complex ATPase subunit STH1): enables, IDA PMID:20126658; IEA

Further genes annotated to more specific terms (2):
- GCN5 (histone acetyltransferase GCN5)
- RAD9 (chromatin-binding protein RAD9)
